# SRXN1

Organism: Homo sapiens
Source: miEAA, NPInter mature

microRNAs (28):
hsa-miR-3181 hsa-miR-29c-3p hsa-miR-765 hsa-miR-2278 hsa-miR-3122 hsa-miR-3166 hsa-miR-328-3p hsa-miR-185-3p hsa-miR-591 hsa-miR-29a-3p hsa-miR-4290 hsa-miR-4261 hsa-miR-1-3p hsa-miR-613 hsa-miR-520d-3p hsa-miR-28-3p hsa-miR-936 hsa-miR-4306 hsa-miR-205-3p hsa-miR-3185 hsa-miR-4298 hsa-miR-1827 hsa-miR-1301-3p hsa-miR-1236-3p hsa-miR-29b-2-5p
hsa-miR-877-3p hsa-miR-524-3p hsa-miR-206
